Organism: Mus musculus
Source: miEAA, GO Annotations indirect mature

microRNAs (6):
mmu-miR-10a-5p, mmu-miR-10b-5p, mmu-miR-339-5p, mmu-miR-431-5p, mmu-miR-669e-5p, mmu-miR-706

microRNA set: acylglycerone-phosphate reductase activity (GO:0000140)
